# Regulation of Regulatory T Cell Differentiation (GO:0045589)

Organism: Homo sapiens
Source: Enrichr library GO Biological Process 2026
Set type: genes annotated to a Gene Ontology biological process
Resource: http://www.geneontology.org/

Genes (38):
AMBRA1 BCL6 CD46 CR1 CTLA4 DUSP10 FANCA FOXO3 FOXP3 HLA-G IL4I1 IRF1 KAT2A KAT5 KCNK18 LAG3 LILRB2 LILRB4 MDK PSG9 PSMA1 PSMA2 PSMA3 PSMA4 PSMA5
PSMA6 PSMA7 PSMB1 PSMB10 PSMB2 PSMB3 PSMB4 PSMB8 PSMB9 SOCS1 SOX12 TNFSF4 VSIR
